Disease: primary ciliary dyskinesia 29
Species: Xenopus tropicalis
Database: Alliance of Genome Resources disease annotations
Description: A primary ciliary dyskinesia that is characterized by autosomal recessive inheritance with oligocilia and early childhood onset of recurrent respiratory infections, and has material basis in homozygous or compound heterozygous mutation in the CCNO gene on chromosome 5p15.
Identifier: DOID:0110600
Synonyms: CCNO-RELATED CONDITION; CILD29; primary ciliary dyskinesia 29, without situs inversus
Parent terms: is a primary ciliary dyskinesia
Evidence codes: IEA electronic annotation

Associated genes (1):
- ccno (cyclin O): implicated via orthology, IEA based on CCNO (Hsa)
